Organism: Rattus norvegicus
Source: Rat Genome Database disease ontology annotations
Evidence codes: ISO sequence orthology

Genes annotated directly (1):
- Cfap52 (cilia and flagella associated protein 52): ISO from OMIM; ISO from ClinVar PMID:25741868

Disease: visceral heterotaxy 10
A visceral heterotaxy that is characterized by a failure to generate normal left-right visceral asymmetry during embryogenesis, which can result in heterotaxy syndrome or situs inversus totalis and that has material basis in homozygous mutation in the CFAP52 gene on chromosome 17p13.
Identifier: DOID:0051024
Synonyms: autosomal visceral heterotaxy 10 with male infertility; HTX10; Visceral Heterotaxy 10, Autosomal
Parent terms: is a autosomal recessive disease; is a male infertility; is a Visceroatrial Heterotaxy, Autosomal Recessive
